glucocorticoid-remediable aldosteronism
Danio rerio, Alliance of Genome Resources disease annotations

A primary hyperaldosteronism characterized by variably expressed and severe hypertension, hyperaldosteronism and abnormal adrenal steroid production which improve with exogenous glucocorticoid administration that has material basis in a chimeric gene formed of the CYP11B2 and CYP11B1 genes on chromosome 8q24.3.

Identifier: DOID:14080
Synonyms: ACTH-dependent hyperaldosteronism syndrome; aldosteronism sensitive to dexamethasone; familial hyperaldosteronism type I; FH I; glucocorticoid-suppressible hyperaldosteronism; GRA
Parent terms: is a primary hyperaldosteronism
Evidence codes: IEA electronic annotation

Associated genes (1):
- cyp11c1 (cytochrome P450, family 11, subfamily C, polypeptide 1): implicated via orthology, IEA based on CYP11B1 (Hsa)
